# Neointima

Organism: Homo sapiens
Source: DisGeNET, all sources
Class: Acquired Abnormality

Score 0.3 or more (6):
KLF5, MMP2, MMP9, AGT, ATP7A, S1PR1

Score 0.1 to 0.3 (30):
- PARP1 (poly(ADP-ribose) polymerase 1)
- AXL (AXL receptor tyrosine kinase)
- CYBB (cytochrome b-245 beta chain)
- DRD4 (dopamine receptor D4)
- ECE1 (endothelin converting enzyme 1)
- ERBB4 (erb-b2 receptor tyrosine kinase 4)
- F3 (coagulation factor III, tissue factor)
- PTK2B (protein tyrosine kinase 2 beta)
- FGF2 (fibroblast growth factor 2)
- FGFR1 (fibroblast growth factor receptor 1)
- FLT1 (fms related receptor tyrosine kinase 1)
- GAS6 (growth arrest specific 6)
- NRG1 (neuregulin 1)
- HMOX1 (heme oxygenase 1)
- LGALS3 (galectin 3)
- MAP3K5 (mitogen-activated protein kinase kinase kinase 5)
- MYB (MYB proto-oncogene, transcription factor)
- NQO2 (N-ribosyldihydronicotinamide:quinone dehydrogenase 2)
- SERPINE1 (serpin family E member 1)
- PAK1 (p21 (RAC1) activated kinase 1)
- PDGFB (platelet derived growth factor subunit B)
- PDGFRA (platelet derived growth factor receptor alpha)
- PDGFRB (platelet derived growth factor receptor beta)
- PTPRC (protein tyrosine phosphatase receptor type C)
- SELP (selectin P)
- STAT4 (signal transducer and activator of transcription 4)
- TFPI (tissue factor pathway inhibitor)
- YY1 (YY1 transcription factor)
- BECN1 (beclin 1)
- SSH1 (slingshot protein phosphatase 1)

Score below 0.1, mostly text-mined (4):
- APOE (apolipoprotein E)
- PCNA (proliferating cell nuclear antigen)
- SMN1 (survival of motor neuron 1, telomeric)
- SMN2 (survival of motor neuron 2, centromeric)

UMLS: C2936380
